# dissociated

Organism: Homo sapiens
Source: Harmonizome dataset GeneRIF Biological Term Annotations
Set type: biological term
Association: gene-biological term associations from literature-supported statements describing functions of genes
Measurement: association by literature curation

Genes (59):
- ADIPOR1 (adiponectin receptor 1)
- ADORA2A (adenosine A2a receptor)
- APLNR (apelin receptor)
- APP (amyloid beta precursor protein)
- ARRB1 (arrestin beta 1)
- ATP2B1 (ATPase plasma membrane Ca2+ transporting 1)
- BCL2L1 (BCL2 like 1)
- BCL2L11 (BCL2 like 11)
- BTK (Bruton tyrosine kinase)
- CAMK4 (calcium/calmodulin dependent protein kinase IV)
- CAND1 (cullin associated and neddylation dissociated 1)
- CARTPT (CART prepropeptide)
- CASR (calcium sensing receptor)
- CCL3 (C-C motif chemokine ligand 3)
- CCNH (cyclin H)
- CUL1 (cullin 1)
- CXCL8 (C-X-C motif chemokine ligand 8)
- FADD (Fas associated via death domain)
- FAS (Fas cell surface death receptor)
- FOS (Fos proto-oncogene, AP-1 transcription factor subunit)
- GOLIM4 (golgi integral membrane protein 4)
- HTR2B (5-hydroxytryptamine receptor 2B)
- HTR2C (5-hydroxytryptamine receptor 2C)
- ICAM1 (intercellular adhesion molecule 1)
- IDO1 (indoleamine 2,3-dioxygenase 1)
- ITGB1 (integrin subunit beta 1)
- KRT14 (keratin 14)
- KRT18 (keratin 18)
- LAMA2 (laminin subunit alpha 2)
- LCP1 (lymphocyte cytosolic protein 1)
- LEP (leptin)
- LGALS1 (galectin 1)
- MAPK1 (mitogen-activated protein kinase 1)
- MAPK3 (mitogen-activated protein kinase 3)
- MCL1 (MCL1 apoptosis regulator, BCL2 family member)
- MNAT1 (MNAT1 component of CDK activating kinase)
- MUC5AC (mucin 5AC, oligomeric mucus/gel-forming)
- NEDD8 (NEDD8 ubiquitin like modifier)
- NFKB1 (nuclear factor kappa B subunit 1)
- NFKBIA (NFKB inhibitor alpha)
- NIFK (nucleolar protein interacting with the FHA domain of MKI67)
- NPY (neuropeptide Y)
- P2RX7 (purinergic receptor P2X 7)
- PML (PML nuclear body scaffold)
- PTH1R (parathyroid hormone 1 receptor)
- RAN (RAN, member RAS oncogene family)
- RET (ret proto-oncogene)
- SFTPD (surfactant protein D)
- SLC12A4 (solute carrier family 12 member 4)
- SOX4 (SRY-box transcription factor 4)
- TFAP2A (transcription factor AP-2 alpha)
- TLR7 (toll like receptor 7)
- TLR9 (toll like receptor 9)
- TNFSF13 (TNF superfamily member 13)
- TOP1 (DNA topoisomerase I)
- TRPM8 (transient receptor potential cation channel subfamily M member 8)
- TUBA4A (tubulin alpha 4a)
- YY1 (YY1 transcription factor)
- ZFP36 (ZFP36 zinc finger CCCH-type)
